GO term: mitochondrial double-strand break repair via homologous recombination
Species: Sus scrofa
Database: Gene Ontology annotations
Description: The repair of a double-strand break in mitochondrial DNA in which the broken DNA molecule is repaired using homologous sequences.
Identifier: GO:0097552
Synonyms: mtDSB repair via homologous recombination
Parent terms: is a recombinational repair; is a mitochondrial double-strand break repair
Aspect: biological process
Evidence codes: IBA biological aspect of ancestor

Genes annotated directly (1):
- MRE11 (MRE11 homolog, double strand break repair nuclease): involved in, IBA
